Organism: Saccharomyces cerevisiae S288C
Source: Saccharomyces Genome Database phenotype annotations

Genes whose perturbation gives this phenotype (15):
- RPL9A (60S ribosomal protein uL6 RPL9A): overexpression, classical genetics PMID:24305165
- YPK9 (putative acid anhydride hydrolase): null, classical genetics, 60-80% reduction in yield of biomass and a 38-50% reduction in growth rate relative to wt; similar r PMID:32954262
- FET3 (ferroxidase FET3): null, systematic mutation set PMID:27094270
- MID1 (Mid1p): null, systematic mutation set PMID:27094270
- INO80 (chromatin-remodeling ATPase INO80): null, classical genetics PMID:24471920
- DJP1 (Djp1p): null, classical genetics, pH 4.0, copper sensitivity is not observed at pH 6.0 PMID:26127016
- MCA1 (Ca(2+)-dependent cysteine protease MCA1): null, systematic mutation set PMID:24305165
- FTR1 (high-affinity iron permease FTR1): null, systematic mutation set PMID:27094270
- CUP9 (Cup9p): null, classical genetics PMID:7969120
- CUP2 (Cup2p): null, classical genetics PMID:3043194; unspecified, classical genetics PMID:2653812
- VPS35 (retromer subunit VPS35): null, systematic mutation set PMID:27262440
- ICS3 (Ics3p): null, classical genetics, pH 4.0, copper sensitivity is not observed at pH 6.0 PMID:26127016; activation, classical genetics, pH 6.0 | copper sulfate (10mM), significant reduction in cell survival, independent of mating type, observed using a colony formatio PMID:41230486
- RPL9B (60S ribosomal protein uL6 RPL9B): overexpression, classical genetics PMID:24305165
- TYW1 (putative tRNA 4-demethylwyosine synthase): overexpression, classical genetics PMID:21917924
- SNF2 (SWI/SNF catalytic subunit SNF2): null, classical genetics PMID:24471920; reduction of function, classical genetics, SC PMID:32210477

Phenotype: metal resistance: decreased (copper(2+))
Parent terms: is a metal resistance: decreased
